Organism: Homo sapiens
Source: Human Phenotype Ontology gene annotations

Genes with this phenotype in their diseases (77):
- SPP1 (secreted phosphoprotein 1): Pediatric systemic lupus erythematosus (ORPHA:93552, frequent); Systemic lupus erythematosus (ORPHA:536, very frequent)
- ITGAM (integrin subunit alpha M): Systemic lupus erythematosus (ORPHA:536, very frequent)
- STAT4 (signal transducer and activator of transcription 4): Oligoarticular juvenile idiopathic arthritis (ORPHA:85410, very frequent); Pediatric systemic lupus erythematosus (ORPHA:93552, frequent); Rheumatoid factor-negative polyarticular juvenile idiopathic arthritis (ORPHA:85408, occasional); 1 more
- KIAA0319L (KIAA0319 like): Systemic lupus erythematosus (ORPHA:536, very frequent)
- C4A (complement C4A (Chido/Rodgers blood group)): Systemic lupus erythematosus (ORPHA:536, very frequent)
- CARD10 (caspase recruitment domain family member 10): immunodeficiency 89 and autoimmunity (OMIM:619632, 1/1)
- IL12RB1 (interleukin 12 receptor subunit beta 1): Primary biliary cholangitis (ORPHA:186, frequent)
- SLC7A7 (solute carrier family 7 member 7): Lysinuric protein intolerance (ORPHA:470, very rare)
- IL2RA (interleukin 2 receptor subunit alpha): Oligoarticular juvenile idiopathic arthritis (ORPHA:85410, very frequent); Rheumatoid factor-negative polyarticular juvenile idiopathic arthritis (ORPHA:85408, occasional)
- JAZF1 (JAZF zinc finger 1): Systemic lupus erythematosus (ORPHA:536, very frequent)
- IL12A (interleukin 12A): Primary biliary cholangitis (ORPHA:186, frequent)
- SOCS1 (suppressor of cytokine signaling 1): autoinflammatory syndrome with immunodeficiency (OMIM:619375, 5/9)
- IRF5 (interferon regulatory factor 5): Primary biliary cholangitis (ORPHA:186, frequent); Systemic lupus erythematosus (ORPHA:536, very frequent)
- IRAK1 (interleukin 1 receptor associated kinase 1): Pediatric systemic lupus erythematosus (ORPHA:93552, frequent); Systemic lupus erythematosus (ORPHA:536, very frequent)
- TNPO3 (transportin 3): Primary biliary cholangitis (ORPHA:186, frequent)
- IL2RB (interleukin 2 receptor subunit beta): Oligoarticular juvenile idiopathic arthritis (ORPHA:85410, very frequent); Rheumatoid factor-negative polyarticular juvenile idiopathic arthritis (ORPHA:85408, occasional)
- IL10 (interleukin 10): Systemic lupus erythematosus (ORPHA:536, very frequent)
- RASGRP1 (RAS guanyl releasing protein 1): immunodeficiency 64 (OMIM:618534, 2/2)
- CMPK2 (cytidine/uridine monophosphate kinase 2): Idiopathic Basal Ganglia Calcification 10 (OMIM:621018, 1/3)
- PXK (PX domain containing serine/threonine kinase like): Systemic lupus erythematosus (ORPHA:536, very frequent)
- MS4A1 (membrane spanning 4-domains A1): immunodeficiency, common variable, 5 (OMIM:613495, 1/1)
- CTLA4 (cytotoxic T-lymphocyte associated protein 4): Systemic lupus erythematosus (ORPHA:536, very frequent)
- BLK (BLK proto-oncogene, Src family tyrosine kinase): Systemic lupus erythematosus (ORPHA:536, very frequent)
- DNASE1L3 (deoxyribonuclease 1L3): autosomal systemic lupus erythematosus type 16 (OMIM:614420, 17/17)
- ANKRD55 (ankyrin repeat domain 55): Oligoarticular juvenile idiopathic arthritis (ORPHA:85410, very frequent); Rheumatoid factor-negative polyarticular juvenile idiopathic arthritis (ORPHA:85408, occasional)
- MECP2 (methyl-CpG binding protein 2): Systemic lupus erythematosus (ORPHA:536, very frequent)
- STING1 (stimulator of interferon response cGAMP interactor 1): STING-associated vasculopathy with onset in infancy (OMIM:615934, 6/10)
- PTPN2 (protein tyrosine phosphatase non-receptor type 2): Oligoarticular juvenile idiopathic arthritis (ORPHA:85410, very frequent); Rheumatoid factor-negative polyarticular juvenile idiopathic arthritis (ORPHA:85408, occasional)
- ARPC1B (actin related protein 2/3 complex subunit 1B): platelet abnormalities with eosinophilia and immune-mediated inflammatory disease (OMIM:617718, 2/3)
- TNFSF15 (TNF superfamily member 15): Primary biliary cholangitis (ORPHA:186, frequent)
- FCGR3B (Fc gamma receptor IIIb): Systemic lupus erythematosus (ORPHA:536, very frequent)
- BANK1 (B cell scaffold protein with ankyrin repeats 1): Systemic lupus erythematosus (ORPHA:536, very frequent)
- WAS (WASP actin nucleation promoting factor): Wiskott-Aldrich syndrome (OMIM:301000, 1/1)
- TNFSF4 (TNF superfamily member 4): Systemic lupus erythematosus (ORPHA:536, very frequent)
- FCGR2A (Fc gamma receptor IIa): systemic lupus erythematosus (OMIM:152700)
- PRKCD (protein kinase C delta): autoimmune lymphoproliferative syndrome, type III caused by mutation in PRKCD (OMIM:615559, 1/1)
- OAS2 (2'-5'-oligoadenylate synthetase 2): autoimmune interstitial lung, joint, and kidney disease (OMIM:621409, 1/1)
- IGHG1 (immunoglobulin heavy constant gamma 1 (G1m marker)): Systemic lupus erythematosus (ORPHA:536, very frequent)
- TREX1 (three prime repair exonuclease 1): Systemic lupus erythematosus (ORPHA:536, very frequent); chilblain lupus 1 (OMIM:610448, 2/2); systemic lupus erythematosus (OMIM:152700)
- POMP (proteasome maturation protein): proteasome-associated autoinflammatory syndrome 2 (OMIM:618048, 3/3)
- C1QB (complement C1q B chain): C1q Deficiency 2 (OMIM:620321, 1/3)
- COPA (coat protein complex I subunit alpha): autoimmune interstitial lung disease-arthritis syndrome (OMIM:616414, 7/9)
- PDCD1 (programmed cell death 1): Systemic lupus erythematosus (ORPHA:536, very frequent)
- LACC1 (laccase domain multifunctional purine nucleosidase 1): juvenile arthritis due to defect in LACC1 (OMIM:618795, 8/13)
- C1QC (complement C1q C chain): C1q Deficiency 3 (OMIM:620322, 2/2)
- POU2AF1 (POU class 2 homeobox associating factor 1): Primary biliary cholangitis (ORPHA:186, frequent)
- LBR (lamin B receptor): Reynolds Syndrome (OMIM:613471, 1/1)
- MMEL1 (membrane metalloendopeptidase like 1): Primary biliary cholangitis (ORPHA:186, frequent)
- ACP5 (acid phosphatase 5, tartrate resistant): Spondyloenchondrodysplasia with immune dysregulation (OMIM:607944, 21/22); Spondyloenchondrodysplasia (ORPHA:1855, very frequent)
- SOX17 (SRY-box transcription factor 17): primary pulmonary hypertension 7 (OMIM:621248, 1/1)
- CD247 (CD247 molecule): Oligoarticular juvenile idiopathic arthritis (ORPHA:85410, very frequent); Rheumatoid factor-negative polyarticular juvenile idiopathic arthritis (ORPHA:85408, occasional)
- NLRP1 (NLR family pyrin domain containing 1): autoinflammation with arthritis and dyskeratosis (OMIM:617388, 2/3)
- RIPK1 (receptor interacting serine/threonine kinase 1): autoinflammation with episodic fever and lymphadenopathy (OMIM:618852, 1/7)
- PLCG2 (phospholipase C gamma 2): familial cold autoinflammatory syndrome 3 (OMIM:614468, 13/21)
- SPIB (Spi-B transcription factor): Primary biliary cholangitis (ORPHA:186, frequent)
- FASLG (Fas ligand): Autoimmune lymphoproliferative syndrome (ORPHA:3261, occasional); autoimmune lymphoproliferative syndrome type 1 (OMIM:601859)
- CR2 (complement C3d receptor 2): Systemic lupus erythematosus (ORPHA:536, very frequent)
- DNASE1 (deoxyribonuclease 1): Systemic lupus erythematosus (ORPHA:536, very frequent); systemic lupus erythematosus (OMIM:152700)
- RAG1 (recombination activating 1): Alpha/Beta T-Cell Lymphopenia with Gamma/Delta T-Cell Expansion, Severe Cytomegalovirus Infection, and Autoimmunity (OMIM:609889, 2/4)
- ITPR3 (inositol 1,4,5-trisphosphate receptor type 3): immunodeficiency 133 (OMIM:621254, 2/3)
- EIF2AK4 (eukaryotic translation initiation factor 2 alpha kinase 4): Pulmonary capillary hemangiomatosis (ORPHA:199241)
- TLR7 (toll like receptor 7): systemic lupus erythematosus 17 (OMIM:301080, 3/3); Systemic lupus erythematosus (ORPHA:536, very frequent)
- UBE2L3 (ubiquitin conjugating enzyme E2 L3): Systemic lupus erythematosus (ORPHA:536, very frequent)
- ETS1 (ETS proto-oncogene 1, transcription factor): Systemic lupus erythematosus (ORPHA:536, very frequent)
- SAT1 (spermidine/spermine N1-acetyltransferase 1): Pediatric systemic lupus erythematosus (ORPHA:93552, frequent)
- C4B (complement C4B (Chido/Rodgers blood group)): Systemic lupus erythematosus (ORPHA:536, very frequent)
- PTPN22 (protein tyrosine phosphatase non-receptor type 22): Oligoarticular juvenile idiopathic arthritis (ORPHA:85410, very frequent); Rheumatoid factor-negative polyarticular juvenile idiopathic arthritis (ORPHA:85408, occasional); Systemic lupus erythematosus (ORPHA:536, very frequent)
- TNFAIP3 (TNF alpha induced protein 3): Systemic lupus erythematosus (ORPHA:536, very frequent); autoinflammatory syndrome, familial, Behcet-like 1 (OMIM:616744, 3/11)
- FAS (Fas cell surface death receptor): Autoimmune lymphoproliferative syndrome (ORPHA:3261, occasional); autoimmune lymphoproliferative syndrome type 1 (OMIM:601859)
- DOCK11 (dedicator of cytokinesis 11): autoinflammatory disease, multisystem, with immune dysregulation, X-linked (OMIM:301109, 1/4)
- FCGR2B (Fc gamma receptor IIb): Systemic lupus erythematosus (ORPHA:536, very frequent); systemic lupus erythematosus (OMIM:152700)
- MMP2 (matrix metallopeptidase 2): multicentric osteolysis, nodulosis, and arthropathy (OMIM:259600)
- TNIP1 (TNFAIP3 interacting protein 1): Systemic lupus erythematosus (ORPHA:536, very frequent)
- CASP10 (caspase 10): Autoimmune lymphoproliferative syndrome (ORPHA:3261, occasional); autoimmune lymphoproliferative syndrome type 2A (OMIM:603909)
- HLA-DRB1 (major histocompatibility complex, class II, DR beta 1): Systemic lupus erythematosus (ORPHA:536, very frequent)
- PLCG1 (phospholipase C gamma 1): immune dysregulation, autoimmunity, and autoinflammation (OMIM:620514, 1/1)
- PLD4 (phospholipase D family member 4): Systemic Lupus Erythematosus 18 (OMIM:621369, 1/1)

Genes in whose patients this phenotype was looked for and not seen (5):
- FLT3LG (fms related receptor tyrosine kinase 3 ligand): immunodeficiency 125 (OMIM:620926, 0/1)
- GALE (UDP-galactose-4-epimerase): thrombocytopenia 13, syndromic (OMIM:620776, 0/4)
- MPV17 (mitochondrial inner membrane protein MPV17): mitochondrial DNA depletion syndrome 6 (hepatocerebral type) (OMIM:256810, 0/1)
- OTULIN (OTU deubiquitinase with linear linkage specificity): autoinflammation, panniculitis, and dermatosis syndrome, autosomal dominant (OMIM:621030, 0/1)
- PTCRA (pre T cell antigen receptor alpha): immunodeficiency 126, susceptibility to (OMIM:620931, 0/9)

Further genes annotated to more specific terms (5):
EMD, FLNA, IKZF2, LYN, TRAF3

Phenotype: Antinuclear antibody positivity
The presence of autoantibodies in the serum that react against nuclei or nuclear components.
Identifier: HP:0003493
Synonyms: Antinuclear antibodies; Antinuclear antibody positive; Elevated antinuclear antibody; Serum antinuclear antibody
Parent terms: is a Autoimmune antibody positivity
Child terms with annotated genes: Antichromatin antibody positivity (36); Anti-centromere antibody positivity (1); Extractable nuclear antigen positivity (37); Anti-nucleoporin 62 antibody positivity (30); Anti-PM-Scl antibody positivity (1)
